Signature: Colon_Kim04_26genes
Species: Homo sapiens
Database: GeneSigDB
Description: Table 2. List of downregulated genes in MSI-H carcinomas a MSI-H/MSS  average ratio of intensity of eight MSI-H carcinomas/average ratio of intensity of nine MSS carcinomas. b MSI-H/N  average ratio of intensity of eight MSI-H carcinomas/average ratio of intensity of 15 normal mucosae. c MSS/N  average ratio of intensity of nine MSS carcinomas/average ratio of intensity of 15 normal mucosae. d  P-value  between eight MSI-H carcinomas and nine MSS carcinomas from Mann–Whitney rank-sum test
Tissue: Colon
Study organism: Human
Platform: Custom cDNA Array
Source paper: PMID 15208663, Table21

Genes (17):
PPP1R14D, KRT23, HOXB9, SELENOP, MEP1A, CLDN15, POU4F3, SMIM24, CXCL14, CASK, ZDHHC9, AXIN2, GABRE, CADPS, CES2, RBP1, MME
